Organism: Mus musculus
Source: Gene Ontology annotations
Aspect: molecular function
Evidence codes: ISS sequence or structural similarity

Genes annotated directly (1):
- Bco2 (beta-carotene oxygenase 2): enables, ISS

GO term: 9,10 (9', 10')-carotenoid-cleaving dioxygenase activity
Catalysis of the oxidative cleavage of carotenoids at the (9, 10) and/or (9', 10') double bond.
Identifier: GO:0010437
Parent terms: is a carotenoid dioxygenase activity
